inositol phosphate catabolic process (GO:0071545)
Caenorhabditis elegans, WormEnrichr library GO Biological Process GeneRIF

Set type: genes linked to the term through PubMed papers that mention both

Genes (15):
- acs-1 (Medium-chain acyl-CoA ligase ACSF2, mitochondrial)
- age-1 (Phosphatidylinositol 3-kinase age-1)
- ced-1 (Cell death abnormality protein 1)
- daf-16 (Forkhead box protein O)
- daf-2 (Insulin-like receptor subunit beta;Protein kinase domain-containing protein;receptor protein-tyrosine kinase)
- dlg-1 (Disks large homolog 1)
- fln-1 (Calponin-homology (CH) domain-containing protein;FiLamiN (actin binding protein) homolog)
- fos-1 (Transcription factor fos-1)
- jun-1 (BZIP domain-containing protein;Transcription factor jun-1)
- let-413 (PDZ domain-containing protein;Protein Scribble homolog let-413)
- let-60 (Ras protein let-60)
- mca-3 (Calcium-transporting ATPase)
- plc-1 (1-phosphatidylinositol 4,5-bisphosphate phosphodiesterase epsilon-1;Phosphoinositide phospholipase C)
- ppk-1 (PIPK domain-containing protein)
- vav-1 (Protein vav;Protein vav-1)
